microRNA set: establishment of vesicle localization
Species: Homo sapiens
Database: miEAA, miRPathDB GO Biological process mature

microRNAs (4):
hsa-miR-4682, hsa-miR-376c-3p, hsa-miR-214-3p, hsa-miR-15b-5p
